Organism: Homo sapiens
Source: Enrichr library ARCHS4 Tissues
Set type: genes most highly and specifically expressed in a cell line or tissue across uniformly processed public RNA-seq samples
Resource: http://amp.pharm.mssm.edu/archs4

Genes (2316):
A2M, A4GALT, AADACL4, ABCA7, ABCA8, ABCB1, ABCB4, ABCG1, ABHD16B, ABHD17A, ABHD17AP5, ABHD6, ABI3, ABLIM2, ABTB1, ACADS, ACAP1, ACCS, ACKR1, ACKR3, ACKR5, ACP5, ACR, ACRBP, ACSL5,
ACSM1, ACSM4, ACSM5, ACSM5P1, ACTA2, ACTG1P22, ACVRL1, ADAD2, ADAM20, ADAM20P1, ADAM21, ADAM28, ADAM7, ADAM8, ADAMDEC1, ADAMTS17, ADAMTS2, ADAMTS5, ADAMTS7, ADAMTS7P1, ADAMTS9, ADAP2, ADCK5, ADCY4, ADCY5,
ADGRA2, ADGRB1, ADGRE1, ADGRE4P, ADGRE5, ADGRF5, ADGRG3, ADGRG5, ADGRL2, ADGRL4, ADH1A, ADH1B, ADIRF, ADM5, ADORA1, ADORA3, ADPRH, ADRA1A, ADRA1B, ADRA1D, ADRA2A, ADRA2B, ADRA2C, AEBP1, AFAP1L1,
AFAP1L2, AGAP2, AGAP5, AGFG2, AGGF1P2, AGTR1, AHSP, AIF1, AIF1L, AIM2, AKNA, ALAS2, ALDH1A3, ALG1L2, ALKAL2, ALMS1P1, ALOX12B, ALOX5, ALOX5AP, ALPL, ALS2CL, ALX3, AMDHD2, AMELX, AMHR2,
ANGPTL1, ANGPTL2, ANGPTL6, ANKRD20A1, ANKRD20A17P, ANKRD20A2P, ANKRD20A4P, ANKRD22, ANKRD26P3, ANKRD30BL, ANKRD33B, ANO2, ANO9, ANTXRL, ANTXRLP1, ANXA2R, AOAH, AOC3, AOX1, APBB1IP, APLNR, APOBR, APOC1, APOE, APOL3,
AQP1, AQP3, ARAP1, ARAP2, ARF1P2, ARG1, ARHGAP23, ARHGAP24, ARHGAP25, ARHGAP27, ARHGAP30, ARHGAP4, ARHGAP42, ARHGAP45, ARHGAP6, ARHGAP9, ARHGEF1, ARHGEF15, ARHGEF18, ARHGEF25, ARHGEF5, ARID5A, ARMC12, ARMC5, ARRDC2,
ARRDC5, ART4, ARVCF, ASB2, ASB9, ASH2LP1, ASTN1, ATG16L2, ATG9B, ATOH8, ATP13A1, ATP2A3, ATP4B, ATP8A1, ATXN3L, AVPR2, B3GALT4, B3GNTL1P1, BACE2, BAHD1, BAMBI, BANK1, BATF, BATF2, BATF3,
BCAR1, BCL2, BCL2A1, BCL3, BCL6B, BEND3P1, BEND3P3, BEND4, BEND5, BFSP2, BGN, BHLHA15, BIRC3, BIRC7, BLK, BLNK, BMF, BMP2, BMS1P21, BMS1P22, BMX, BNIP3P11, BNIP3P4, BPI, BPIFA3,
BPIFB2, BPIFB3, BPIFB4, BTBD6P1, BTG1P1, BTK, BTLA, BTN1A1, BTN2A2, BTN3A3, BTNL10P, BTNL2, BTNL9, BUD13P1, C1DP5, C1QA, C1QB, C1QC, C1QTNF1, C1QTNF5, C1QTNF7, C1R, C1RL, C1S, C2,
C2CD2, C3AR1, C3orf86P, C4A, C4B, C7, CA1, CACNA1C, CADM3, CALCA, CALHM2, CALML3, CAMK1G, CAMP, CAPN14, CAPN15, CAPN3, CAPN6, CARD11, CARD9, CARMIL2, CASKIN2, CASP1, CASP5, CAV1,
CAVIN2, CBFA2T3, CBLIF, CBX7, CCDC102A, CCDC146, CCDC154, CCDC178, CCDC179, CCDC183, CCDC3, CCDC68, CCDC71, CCDC71L, CCDC78, CCDC88B, CCDC88C, CCL14, CCL18, CCL19, CCL21, CCL24, CCL3, CCL4, CCM2L,
CCN1, CCN2, CCN4, CCNG1P1, CCNQ, CCR1, CCR2, CCR6, CCR7, CCR9, CCRL2, CCT8L1P, CD14, CD163, CD163L1, CD177, CD177P1, CD180, CD19, CD1A, CD1C, CD1D, CD2, CD200R1, CD22,
CD244, CD247, CD27, CD274, CD300A, CD300LF, CD36, CD38, CD3D, CD3E, CD4, CD40, CD48, CD5, CD53, CD5L, CD6, CD68, CD69, CD7, CD72, CD79A, CD79B, CD80, CD86,
CD8A, CD8B, CD93, CD96, CDC50CP, CDCP2, CDH11, CDH23, CDH3, CDH5, CDHR1, CDK2AP2P2, CDK3, CDK5R1, CDRT15, CDRT15P1, CDYL2, CEACAM21, CEACAM3, CEACAM4, CEBPD, CEL, CELA3A, CELF6, CENPUP2,
CEP131, CEP295NL, CES1, CES1P2, CETP, CFAP91, CFH, CFP, CHCHD3P2, CHI3L2, CHIT1, CHL1, CHODL, CHRD, CHRDL1, CHRM4, CHRNG, CHST1, CHST15, CHST2, CHSY3, CIAO2AP2, CICP14, CICP16, CICP6,
CIDEB, CIITA, CIMAP1B, CITED4, CKM, CLASRP, CLCA3P, CLCN7, CLDN5, CLEC12A, CLEC12B, CLEC14A, CLEC17A, CLEC3B, CLEC4D, CLEC4F, CLEC4GP1, CLECL1, CLIC2, CLIC5, CLSTN3, CLUHP3, CMAHP, CMKLR1, CMTM2,
CNBD1, CNN3P1, CNTFR, COL10A1, COL12A1, COL13A1, COL14A1, COL18A1, COL19A1, COL1A2, COL3A1, COL4A1, COL4A2, COL4A3, COL4A4, COL5A1, COL6A1, COL6A2, COL6A6, COL7A1, COL8A2, COLQ, CORO1A, COX5BP3, COX6B1P5,
COXFA4L2, CP, CPA1, CPED1, CPLX3, CPNE5, CPSF1P1, CPVL, CPXM2, CR1, CR1L, CR2, CRABP1, CRACR2B, CRAMP1, CRHBP, CRISP3, CROCC2, CRYGN, CSAG2, CSAG3, CSF1, CSF1R, CSF2RB, CSH2,
CSK, CSNK1A1L, CSNK1G2P1, CSPG4, CSPG4P11, CST7, CT47A12, CTAGE4, CTAGE6, CTDP1, CTRB1, CTRB2, CTSH, CTSO, CTSS, CTSZ, CUL9, CXCL1, CXCL10, CXCL11, CXCL12, CXCL13, CXCL6, CXCL9, CXCR1,
CXCR2P1, CXCR3, CXCR4, CXCR5, CXCR6, CYBA, CYBB, CYP11A1, CYP11B1, CYP19A1, CYP1B1, CYP21A2, CYP26B1, CYP26C1, CYP2G1P, CYP2U1, CYP4F25P, CYP4F29P, CYP4F32P, CYP4F35P, CYP7B1, CYRIA, CYTH4, CYTIP, CYYR1,
DAAM2, DAB2, DAB2IP, DAPP1, DCAF12L1, DCAF15, DCAF8L2, DCHS1, DCLRE1CP1, DDIT4, DDX60, DEF6, DEFA1, DEFA1B, DEFA3, DEFA4, DEFB109B, DEFB109D, DENND1C, DENND2B, DENND2D, DENND4B, DEPTOR, DERL3, DES,
DEXI, DGKD, DGKQ, DHH, DHX58, DIRC3, DLG3, DLL1, DLL4, DNAH1, DNAH8, DNAI2, DNASE1L2, DNASE1L3, DNHD1, DNM1P47, DNMT3L, DOC2GP, DOCK10, DOCK2, DOCK8, DOK2, DOK3, DOK7, DPEP2,
DPPA2P1, DRC11, DRICH1, DSCAM, DSCAML1, DSPP, DTHD1, DTX1, DUSP2, DUX4L27, DYSF, E2F3P1, E4F1, EBF1, EBI3, ECHDC3, ECSCR, EDDM3CP, EDN3, EDNRA, EDNRB, EFCC1, EFEMP1, EFHD1, EFNB1,
EGFL7, EGFLAM, EHBP1L1, EHD1, EIF4A1P1, ELANE, ELF4, ELK2AP, ELOA3P, EMID1, EMILIN1, EML3, ENDOD1, ENDOU, ENG, ENGASE, ENPEP, ENPP7P4, EOMES, EPAS1, EPB42, EPHA7, EPHA8, EPHB4, EPSTI1,
EPX, ERG, ERICH6, ESAM, ESPNL, ESR1, ESRRA, ETDB, ETS1, ETS2, EVA1A, EVI2B, EXOC3L1, EXOC3L2, EXOC3L4, EXTL1, EYA4, F13A1, F5, F8, FAAP100, FAM153A, FAM153B, FAM177B, FAM178B,
FAM187B2P, FAM20A, FAM222A, FAM231D, FAM25BP, FAM25EP, FAM25G, FAM27B, FAM43A, FAM53B, FAM78A, FAM89A, FAM91A3P, FASLG, FAT4, FBLN2, FBLN5, FBXL14, FBXL19, FBXO10, FBXO41, FBXW10B, FCER1G, FCER2, FCGBP,
FCGR1A, FCGR1BP, FCGR2B, FCGR2C, FCGR3A, FCGR3B, FCGRT, FCMR, FCN2, FCN3, FCRL1, FCRL2, FCRL3, FCRL4, FCRL5, FCRL6, FCRLA, FCRLB, FDCSP, FDXR, FERMT3, FES, FGD2, FGD3, FGD5,
FGF17, FGF20, FGFR4, FGL2, FGR, FHL5, FHOD1, FIBIN, FIGNL2, FITM1, FKBP4P1, FKBP5, FLG, FLI1, FLT4, FLVCR2, FMNL1, FMO2, FMO7P, FMOD, FOLR2, FOXI2, FOXS1, FPR1, FPR2,
FPR3, FRAT1, FRG2KP, FRMD3, FRZB, FTCDNL1, FUCA1, FUT7, FYB1, FZD4, FZD8, GAA, GAB3, GAB4, GABRB2, GABRR2, GAGE2E, GALNT15, GALNT3, GALNTL6, GAPDHS, GARIN4, GASK1B, GATA6, GATM,
GBA3, GBGT1, GBP1, GBP2, GBP5, GCSAM, GDF7, GDPD2, GDPD5, GEM, GFI1, GFRA1, GFRA2, GGTA1P, GH1, GHDC, GHRL, GIMAP1, GIMAP2, GIMAP4, GIMAP5, GIMAP6, GIMAP7, GIMAP8, GIPC2,
GIPC3, GJA4, GJA5, GJD3, GLDN, GLUD1P6, GLYATL1B, GLYATL1P1, GLYCTK, GMIP, GNA14, GNG11, GNGT2, GNRHR, GP9, GPAT2, GPBAR1, GPER1, GPHA2, GPIHBP1, GPR101, GPR142, GPR146, GPR153, GPR160,
GPR17, GPR174, GPR18, GPR34, GPR52, GPR55, GPR65, GPR79P, GPR88, GPRIN3, GPSM3, GPX3, GRAP, GRAP2, GRAPL, GRIFIN, GRK2, GRK5, GRK6, GSAP, GSDMC, GSDMD, GTF3AP2, GTSF1L, GUCY1A2,
GUCY1B2, GUCY2EP, GVINP1, GVINP2, GXYLT1P4, GYPA, GYPB, GYPE, GZMA, GZMK, GZMM, H2AB3, H2AC13, H2AC14, H2AC16, H2AC19, H2AC4, H2BC10, H2BC11, H2BC14, H2BC18, H2BC7, H2BC9, H2BP2, H3-4,
H3-7, H3C10, H3C11, H3C13, H3C14, H3C15, H3C3, H3C7, H3C8, H3P4, H4C13, H4C4, H4C6, HAL, HAND2, HBA1, HBA2, HBB, HBD, HBM, HCAR2, HCAR3, HCG22, HCG27, HCG4P11,
HCG4P7, HCG9P5, HCK, HCLS1, HDAC10, HDAC7, HEATR9, HECW2, HELZ2, HEYL, HGF, HIC1, HIGD1C, HIP1R, HK3, HLA-DMB, HLA-DOA, HLA-DOB, HLA-DPA1, HLA-DQB1, HLA-DRA, HLA-DRB1, HLA-DRB3, HLA-F, HLA-Z,
HLX, HMCN1, HMGB3P20, HMGB3P32, HMGN2P35, HMOX1, HNRNPA1P70, HOMER3, HORMAD1, HOXA1, HOXA4, HOXB3, HOXB4, HOXC4, HOXD1, HOXD3, HOXD4, HOXD8, HOXD9, HPGD, HRNR, HS3ST3A1, HSD17B6, HSF5, HSPA12B,
HSPA6, HSPA7, HSPB8, HSPG2, HVCN1, HYAL1, HYAL2, ICAM1, ICAM3, IDO1, IDSP1, IDUA, IFI27, IFI30, IFI44, IFIH1, IFITM4P, IFITM5, IFNG, IFNK, IGFBP2, IGFBP3, IGFBP4, IGFBP6, IGFBP7,
IGHA1, IGHA2, IGHD, IGHE, IGHG1, IGHG2, IGHG3, IGHG4, IGHGP, IGHJ2, IGHJ3, IGHJ3P, IGHJ4, IGHJ5, IGHJ6, IGHM, IGHV1-17, IGHV1-18, IGHV1-2, IGHV1-24, IGHV1-3, IGHV1-45, IGHV1-46, IGHV1-58, IGHV1-67,
IGHV1-69, IGHV1-69-2, IGHV1OR15-1, IGHV1OR15-4, IGHV1OR16-1, IGHV2-26, IGHV2-5, IGHV2-70, IGHV3-11, IGHV3-13, IGHV3-15, IGHV3-19, IGHV3-20, IGHV3-21, IGHV3-23, IGHV3-30, IGHV3-33, IGHV3-41, IGHV3-43, IGHV3-48, IGHV3-49, IGHV3-52, IGHV3-53, IGHV3-6, IGHV3-60,
IGHV3-62, IGHV3-63, IGHV3-64, IGHV3-66, IGHV3-7, IGHV3-72, IGHV3-73, IGHV3-74, IGHV3OR16-9, IGHV4-28, IGHV4-31, IGHV4-34, IGHV4-39, IGHV4-4, IGHV4-55, IGHV4-59, IGHV4-61, IGHV5-51, IGHV5-78, IGHV6-1, IGHV7-34-1, IGKC, IGKJ1, IGKJ2, IGKJ3,
IGKJ4, IGKJ5, IGKV1-12, IGKV1-16, IGKV1-17, IGKV1-27, IGKV1-33, IGKV1-37, IGKV1-39, IGKV1-5, IGKV1-6, IGKV1-8, IGKV1-9, IGKV1D-13, IGKV1D-16, IGKV1D-37, IGKV1D-39, IGKV1D-43, IGKV1D-8, IGKV1OR10-1, IGKV2-24, IGKV2-26, IGKV2-28, IGKV2-29, IGKV2-30,
IGKV2-40, IGKV2D-24, IGKV2D-26, IGKV2D-28, IGKV2D-29, IGKV2D-30, IGKV2D-40, IGKV2OR2-2, IGKV3-11, IGKV3-15, IGKV3-20, IGKV3D-15, IGKV3D-20, IGKV3OR2-268, IGKV4-1, IGKV5-2, IGKV6-21, IGKV6D-21, IGKV7-3, IGLC1, IGLC2, IGLC3, IGLC4, IGLC5, IGLC7,
IGLJ2, IGLJ3, IGLL3P, IGLL5, IGLV1-36, IGLV1-40, IGLV1-41, IGLV1-44, IGLV1-47, IGLV1-51, IGLV1-62, IGLV10-54, IGLV2-11, IGLV2-14, IGLV2-18, IGLV2-23, IGLV2-5, IGLV2-8, IGLV3-1, IGLV3-10, IGLV3-16, IGLV3-19, IGLV3-21, IGLV3-25, IGLV3-27,
IGLV3-9, IGLV4-3, IGLV4-60, IGLV4-69, IGLV5-37, IGLV5-45, IGLV6-57, IGLV7-43, IGLV7-46, IGLV8-61, IGLV9-49, IGLVI-70, IGSF10, IGSF21, IGSF22, IKBKE, IKZF1, IKZF3, IL10RA, IL15RA, IL16, IL17B, IL17REL, IL18R1, IL18RAP,
IL1R1, IL1R2, IL21, IL24, IL2RB, IL32, IL33, IL34, IL4R, IL6, IL9R, IL9RP3, IL9RP4, INF2, INHCAP, INPP5D, INPPL1, INSYN2B, INTS6L, IPCEF1, IQSEC1, IRAG1, IRAG2, IRAK3, IRF5,
IRF7, IRF8, ISG20, ISLR, ISM1, ITGA1, ITGA4, ITGA8, ITGA9, ITGAD, ITGAL, ITGAM, ITGB2, ITGB3, ITGB4, ITGB7, ITIH3, ITIH4, ITPKB, ITPR3, JADE2, JADE3, JAG1, JAG2, JAK3,
JAKMIP1, JCHAIN, JDP2, KALRN, KANK3, KAT2A, KAZALD1, KAZN, KBTBD8, KCNA3, KCNB2, KCNG2, KCNJ10, KCNJ8, KCNMA1, KCNQ1, KCNQ5, KCNT1, KDM4E, KDM8, KDR, KEL, KHDRBS2, KIAA0040, KIAA1217,
KIF17, KIF19, KIF21B, KIF26A, KIFC2, KIR2DL1, KIR2DL3, KIR2DL4, KIR2DP1, KIR3DL1, KIR3DL2, KIR3DL3, KIR3DP1, KIR3DS1, KIRREL1, KL, KLF14, KLF2, KLF4, KLHDC7B, KLHL14, KLHL17, KLHL29, KLK1, KLK6,
KLRA1P, KLRB1, KLRC2, KLRC3, KLRC4, KLRC4-KLRK1, KLRF1, KRT13, KRT17P8, KRT18P31, KRT18P57, KRT18P60, KRT23, KRT27, KRT32, KRT36, KRT39, KRT4, KRT71, KRT72, KRT73, KRT74, KRT84, KRT86, KRT8P34,
KRTAP5-10, LAG3, LAMA2, LAMA5, LAMB2, LAMC3, LBH, LBX2, LCK, LCN10, LCN2, LCN6, LCP1, LCP2, LDB2, LDHAL6B, LDHAL6FP, LEF1, LGALS7, LGALS7B, LGALS9, LGALS9B, LGALS9C, LGR6, LIFR,
LILRA1, LILRA3, LILRA4, LILRA5, LILRA6, LILRB1, LILRB2, LILRB3, LILRB5, LIMCH1, LIME1, LIMS2, LINC00431, LINGO3, LIPA, LIPF, LIPM, LMAN1L, LMCD1, LMF1, LMNB1, LMNTD2, LMOD1, LMTK1, LORICRIN,
LOXHD1, LPAR1, LPAR5, LPCAT1, LRCH4, LRCOL1, LRIG3, LRP4, LRP5L, LRRC18, LRRC25, LRRC32, LRRC45, LRRC74A, LRRK2, LRTM3, LSP1, LTB, LTB4R2, LTBP4, LTF, LTK, LURAP1L, LY86, LY96,
LYN, LYVE1, MADCAM1, MAF, MAFB, MAGEA11, MAJIN, MAMDC2, MAMDC4, MAP2K4P1, MAP3K1, MAP3K3, MAP3K5, MAP3K6, MAP4K1, MAPK11, MAPK8IP3, MARCHF1, MARCO, MATN1, MBL1P, MBNL3, MCEMP1, MCTP2, MED12,
MED28P7, MED28P8, MEF2C, MEGF6, MEOX1, MERTK, MESTP1, MFAP4, MFNG, MGAM, MGAM2, MIB2, MICAL1, MICALL2, MKNK2, MLF2, MMP12, MMP19, MMP20, MMP21, MMP25, MMP8, MMP9, MMRN2, MNDA,
MOB3C, MOXD2P, MPEG1, MPO, MRC1, MRC2, MRGPRF, MROH1, MROH2B, MROH5, MRPS6P2, MS4A1, MS4A14, MS4A15, MS4A4A, MS4A6A, MS4A6E, MS4A7, MSH4, MST1, MT1DP, MTAPP2, MTARC2, MTND5P5, MTSS2,
MUC5B, MUC6, MUC7, MVB12B, MXRA5, MXRA8, MYBL1, MYBL2, MYBPC2, MYBPC3, MYCT1, MYH1, MYH11, MYH13, MYH2, MYH4, MYH8, MYL9, MYLK, MYLK2, MYO15B, MYO1G, MYO1H, MYO5BP1, MYO5BP2,
MYO7A, MYO7B, MYO9B, MYRIP, MYZAP, MZB1, NADK, NAGLU, NAPSB, NAT8, NBEAL2, NBPF22P, NBPF4, NBPF5P, NBPF6, NCF1, NCF1B, NCF1C, NCF2, NCF4, NCK2, NCKAP1L, NCR2, NCR3, NDOR1,
NDST1, NDST2, NEFLP1, NEMP2, NES, NETO1, NEURL4, NFAM1, NFATC1, NFATC2, NFKB2, NFKBIE, NGFR, NHERF2, NHLRC4, NID1, NKD2, NKG7, NKX2-3, NKX2-5, NKX3-2, NLRC3, NLRC4, NLRC5, NLRP6,
NNMT, NOD1, NOD2, NOS3, NOTCH1, NOX3, NOX5, NPAP1P4, NPL, NPM1P25, NPM2, NPNT, NPPA, NPR1, NPY1R, NPY5R, NR0B2, NR1H3, NR2F2, NR5A1, NRG2, NRN1L, NRROS, NTF3, NUP210,
NUP210P3, NUTM2A, NUTM2B, NUTM2D, NUTM2G, NXF2, NXF2B, NXF4, NXF5, OAS1, OAS2, OBSCN, OCA2, ODAD2P1, ODF4, OFD1P6Y, OGFR, OIT3, OLFM4, OLFML1, OLFML2A, OLFML2B, OOSP1, OPLAH, OR13A1,
OR1B1, OR1K1, OR1L3, OR1L4, OR1L8, OR1Q1, OR2A1, OR2A14, OR2A42, OR2A7, OR2A9P, OR2AG1, OR2AK2, OR2C3, OR2I1, OR2L2, OR2L3, OR2L5, OR2L6P, OR2L8, OR2L9P, OR2T3, OR2X1P, OR3A3, OR4N2,
OR51B5, OR51Q1, OR52B2, OR52B6, OR52D1, OR52H2P, OR52I1, OR52I2, OR52N2, OR52N4, OR52V1P, OR56B1, OR56B4, OR5AK4P, OR5BK1P, OR5BT1P, OR5C1, OR6E1P, OR7E115P, OR7E126P, OR7E47P, OR8T1P, OSBPL5, OSBPL7, OVCH1,
P2RX1, P2RX2, P2RX5, P2RX6, P2RY10, P2RY12, P2RY13, P2RY6, P3H2, PABPC5, PAGE2B, PAGE5, PALD1, PAOX, PAPLN, PARP10, PARP4P3, PARVG, PASD1, PATL2, PAX5, PBX2, PCDH12, PCDH17, PCDH7,
PCED1B, PCSK6, PDCD1, PDCD1LG2, PDCL3P5, PDE2A, PDE6G, PDGFRA, PDGFRB, PDK4, PDPK2P, PDSS1P1, PDZK1P1, PEAR1, PER1, PF4, PFN1P3, PFN1P6, PGA4, PGA5, PGBD4P3, PGGHG, PGLYRP1, PGM5, PGR,
PHB1P5, PHOSPHO1, PHYHIP, PI15, PIEZO1, PIK3AP1, PIK3CD, PIK3CG, PIK3R5, PIK3R6, PITPNM3, PIWIL4, PKD1L3, PKD1P1, PKD2L1, PKDCC, PKHD1L1, PKN3, PLA2G2D, PLA2G7, PLAU, PLB1, PLCB2, PLCG2, PLCH2,
PLCL2, PLEC, PLEK, PLEKHA2, PLEKHF1, PLEKHF2, PLEKHG1, PLEKHG4, PLEKHG5, PLEKHG7, PLEKHO1, PLEKHO2, PLGLB2, PLK2, PLSCR4, PLVAP, PLXNA1, PLXNA4, PLXNB2, PLXNC1, PLXND1, PNOC, PNPLA6, PNPLA7, POF1B,
POLR2CP1, POM121L9P, POTEB3, POU2AF1, POU2F2, PPAN-P2RY11, PPBP, PPM1M, PPP1R11P2, PPP1R12C, PPP1R14A, PPP1R14BP5, PPP1R16B, PPP1R26P1, PPP1R2P1, PPP1R2P2, PPP1R35, PPP1R9B, PPP2R5B, PPP3CC, PPP6R1, PRAME, PRAMENP, PRB3, PRB4,
PRCD, PRDM1, PRDM11, PRDX2P3, PRELID3BP5, PREX1, PRF1, PRG2, PRG3, PRICKLE1, PRKCB, PRKCH, PROK2, PROX1, PRPH, PRR12, PRR13P1, PRR5L, PRSS1, PRSS3P1, PRSS51, PRTN3, PSMD10P1, PSTPIP1, PSTPIP2,
PTCH2, PTCHD3P1, PTCRA, PTGDR, PTGDS, PTGER1, PTGER4P2, PTGER4P3, PTH1R, PTK2B, PTP4A1P6, PTP4A3, PTPN18, PTPN22, PTPN2P1, PTPN6, PTPRB, PTPRC, PTPRCAP, PTPRH, PTPRJ, PTPRN2, PUDPP2, PVRIG, PWWP2B,
PXDNL, PYY2, PZP, PZP2P, RAB11FIP1P1, RAB11FIP5, RAB20, RAB3IL1, RAB40A, RAB40AL, RAB43, RAB6C, RAC2, RAG1, RALGPS2, RAMP2, RAMP3, RAPGEF1, RAPGEF3, RAPGEF5, RARB, RARRES2, RASAL3, RASGRP1, RASGRP2,
RASIP1, RASL11A, RASL11B, RASL12, RASSF4, RASSF5, RBBP4P2, RBM38, RBMS1P1, RBP7, RBPJL, RCSD1, RECQL4, RELB, RELT, REM1, RENBP, REP15, RERG, REXO1, RFPL3, RFTN1, RGL1, RGL2, RGPD2,
RGPD3, RGS1, RGS14, RGS18, RGS19, RGS5, RHAG, RHOBTB1, RHOBTB2, RIMBP3, RIMBP3B, RIN3, RIPK3, RIPOR1, RLN3, RMDN2, RNASE1, RNASE2, RNASE3, RNASE6, RNASET2, RNF166, RNF175, RNFT1P2, RNPEPL1,
RNY4P13, ROBO4, ROPN1L, ROR2, RPL13P4, RPL18P10, RPL23AP1, RPL23AP42, RPL23AP51, RPL23AP67, RPL32P1, RPL7P42, RPP25, RPS16P5, RPS17P13, RPS21P4, RPS6KA1, RPS6KA4, RPTN, RRN3P2, RSL24D1P11, RTEL1, RTEL1-TNFRSF6B, RTEL1P1, RTL1,
RTP4, RUFY4, RUNX3, RYR2, S100A12, S100A8, S100A9, S100P, S1PR1, S1PR4, S1PR5, SAA1, SAGE1, SAMD11, SAMD9, SAMD9L, SAMSN1, SAP25, SASH3, SATL1, SBF1, SBNO2, SCARF2, SCN10A, SCN11A,
SCN4A, SCNN1B, SCRIB, SDC3, SDK1, SDR42E1P5, SEC16B, SECTM1, SEL1L3, SELENBP1, SELENOP, SELP, SELPLG, SEMA3D, SEMA3F, SEMA3G, SEMA7A, SEPTIN1, SEPTIN4, SERPINA1, SERPINA5, SERPINA9, SERPINF2, SERPING1, SERTM2,
SFMBT2, SFRP4, SGPP1, SH2B2, SH2D1A, SH2D1B, SH2D2A, SH2D3C, SH3BP1, SH3RF3, SH3TC1, SHANK3, SHC2, SHISA8, SIAH2, SIDT1, SIGLEC1, SIGLEC10, SIGLEC11, SIGLEC12, SIGLEC14, SIGLEC16, SIGLEC17P, SIGLEC22P, SIGLEC5,
SIGLEC6, SIGLEC7, SIGLEC9, SIPA1, SIRPB1, SIRPB2, SIRPG, SIT1, SIX5, SLA, SLAMF6, SLAMF8, SLC12A7, SLC15A3, SLC16A11, SLC16A13, SLC16A14, SLC16A6, SLC16A8, SLC16A9, SLC17A9, SLC22A31, SLC22A4, SLC25A18, SLC25A2,
SLC25A24P1, SLC26A1, SLC26A7, SLC38A11, SLC40A1, SLC45A3, SLC46A3, SLC49A3, SLC4A2, SLC5A10, SLC5A9, SLC6A18, SLC7A7, SLC9A5, SLC9A8, SLC9A9, SLC9C2, SLCO2A1, SLCO2B1, SLCO4A1, SLFN13, SLFN14, SLIT2, SMAP2, SMARCD2,
SMCO3, SMIM10, SMIM10L2A, SMIM35, SMIM9, SMOC1, SMPDL3A, SMTN, SNAPC5P1, SNCG, SNED1, SNRPCP3, SNRPGP18, SNTG2, SNX18, SNX18P10, SNX18P12, SNX18P2, SNX18P26, SNX18P3, SNX18P4, SNX18P8, SNX20, SNX25, SNX8,
SOAT2, SOCS1, SOD3, SOWAHD, SOX17, SOX18, SOX30, SP140, SPACA5, SPARCL1, SPATA13, SPATA20, SPATA20P1, SPATA31D3, SPATC1, SPDYE6, SPI1, SPIC, SPINK13, SPINK7, SPNS2, SPOCK2, SPON1, SPRR3, SPTA1,
SRMS, SRPX2, SSC5D, SSPOP, SSX4, SSX4B, SSX6P, ST3GAL1P1, ST3GAL4, ST6GAL1, ST6GALNAC1, ST6GALNAC4, ST6GALNAC4P1, ST6GALNAC6, STAB1, STAB2, STAC3, STAG3, STAP1, STARD13, STARD5, STEAP1B, STIM2, STMN1P1, STX11,
SUCNR1, SULT1A4, SUN2, SUSD3, SVEP1, SVIL2P, SYCP2, SYDE1, SYK, SYNPO, SYTL3, TAC1, TAF1C, TAF4B, TAGAP, TAGLN, TAMALIN, TAOK2, TAP1, TAS1R1, TAS1R3, TAS2R3, TAS2R39, TAS2R40, TAS2R41,
TBATA, TBC1D10C, TBC1D26, TBC1D27P, TBC1D28, TBC1D2B, TBC1D9, TBKBP1, TBX2, TBX21, TBX3, TBXAS1, TCF21, TCF3P1, TCHH, TCIM, TCIRG1, TCL1A, TCL1B, TCN2, TDH, TDRD10, TDRD6, TEK, TELO2,
TENT5C, TEPSIN, TEX21P, TFCP2L1, TFEB, TFEC, TFF3, TG, TGFA, TGFBR2, TGFBR3, THBD, THEMIS, THEMIS2, THPO, THSD1, TICAM2, TIE1, TIFA, TIGIT, TIMD4, TIMP3, TINAGL1, TIPE2, TKTL2,
TLE1, TLE2, TLR1, TLR10, TLR2, TLR4, TLR6, TLR8, TLR9, TLX1, TM4SF1, TM4SF18, TMC3, TMC6, TMC8, TMCC2, TMCC3, TMCO4, TMED10P2, TMED11P, TMEM102, TMEM121, TMEM131L, TMEM14EP, TMEM171,
TMEM176A, TMEM176B, TMEM204, TMEM247, TMEM259, TMEM26, TMEM37, TMEM63C, TMEM71, TMEM86A, TMIGD3, TMPRSS9, TMTC1, TNF, TNFAIP3, TNFRSF10C, TNFRSF13B, TNFRSF13C, TNFRSF14, TNFRSF17, TNFRSF1B, TNFRSF4, TNFRSF6B, TNFSF12, TNFSF8,
TNRC18P1, TNS1, TNS2, TNXA, TNXB, TOMM20P2, TP53I11, TP53I13, TP53TG3, TP53TG3D, TP73, TPTE, TPTE2, TPTE2P5, TRABD2B, TRAC, TRAF1, TRAF3IP3, TRAJ45, TRAJ53, TRANK1, TRAT1, TRBC1, TRBC2, TRDC,
TRDJ2, TRDV1, TREML1, TREML2, TRGC2, TRGV1, TRGV2, TRGV3, TRGV4, TRGV5, TRGV5P, TRHDE, TRIB2, TRIL, TRIM17, TRIM26BP, TRIM47, TRMT2A, TRPC5OS, TRPM2, TRPM5, TRPV2, TRPV4, TRPV5, TSHR,
TSNARE1, TSPAN11, TSPAN12, TSPAN15, TSPAN33, TSPAN4, TSPAN9, TSPEAR, TSPO2, TSSK1B, TSSK2, TTC13, TTC24, TTC4P1, TUBA3C, TUBA3D, TUBA3E, TUBB1, TXK, TXLNB, TYMP, TYRO3P, TYROBP, UBA7, UBASH3A,
UBASH3B, UBD, UHRF2P1, UNC13D, UNC5C, UNC93B1, UNGP3, UPF1, VASH1, VASN, VASP, VAV1, VAV2, VAV3, VCAM1, VENTXP6, VILL, VIP, VMO1, VN1R85P, VNN2, VPREB3, VSIG4, VSIR, VSTM2L,
VWA2, VWF, VWFP1, WAS, WASHC2FP, WDFY4, WDR24, WDR64, WDR81, WDR86, WEE2, WHR1B, WHRN, WIPF1, WNT16, WNT6, WSCD1, WT1, XAGE1A, XAGE1B, XCL1, XCL2, XCR1, XIRP2, XPO6P1,
YBX1P3, YES1P1, ZAP70, ZBED10P, ZBTB32, ZBTB45P2, ZBTB46, ZBTB7B, ZBTB7C, ZCCHC18, ZCCHC24, ZDHHC1, ZDHHC19, ZDHHC20P1, ZFP92, ZKSCAN4, ZMYND15, ZNF275, ZNF316, ZNF319, ZNF366, ZNF438, ZNF467, ZNF469, ZNF587P1,
ZNF598, ZNF705A, ZNF705EP, ZNF710, ZNF75D, ZNF767P, ZNF792, ZNF80, ZNF831, ZNF860, ZNF865, ZNF885P, ZNRF2, ZP3RP, ZPR1P1, ZXDA

Set: SPLEEN (BULK TISSUE)
